Organism: Homo sapiens
Source: Harmonizome dataset CCLE Cell Line Gene CNV Profiles
Set type: cell line
Association: gene-cell line associations by copy number variation of gene across cell lines
Measurement: copy number variation by microarray

High copy number (377):
OR2M5, ZNF670, GCSAML-AS1, LINC01341, CHRM3, HHIPL2, OR14A16, ZNF124, OPN3, LOC255654, OR2L8, CNST, OR2L2, OR2L5, DDX59, GCSAML, OR2M1P, KIF14, ZNF672, PRG4, OR2M4, OR2M7, OR2M3, PDC, OR14C36,
OR6F1, TFB2M, OR1C1, MIR181B1, OCLM, TAF1A, OR2T12, ZP4, MIA3, TRMT1L, PLA2G4A, OR2L1P, NLRP3, IVNS1ABP, RGL1, OR2W3, OR2W5, GPR25, LOC100130331, TSEN15, SWT1, SH3BP5L, RPS7P5, EDEM3, COLGALT2,
DUSP10, NIBAN1, OR2T27, ZNF670-ZNF695, ZNF669, EXO1, FH, C1orf21, TPR, OR14I1, MIR3124, OR2B11, CHML, PGBD2, PTGS2, CAMSAP2, OR2G3, OR2G2, OR2G6, RNF2, LOC645166, HMCN1, ZNF692, ZNF695, OR2T3,
SCCPDH, OR2T2, OR13G1, LYPD8, MIR181A1, ZNF496, OR2T6, OR2T4, MIR3916, TRIM58, GS1-279B7.1, OR2T5, OR2T33, VN1R5, OR2L3, OR2T35, PPIAL4E, ODR4, LINC02897, INAVA, OR2T8, OR11L1, OR2AK2, OR2M2, OR2C3,
NBPF15, KIF26B, LINC01139, ZNF281, ZBTB18, ADSS2, SPMIP3, DESI2, COX20, HNRNPU, DRC8, NBPF14, LINC02817, OR2L13, AHCTF1, CCNQP1, LINC00862, NR5A2, FCGR1CP, RBM8A, NUDT17, PEX11B, GNRHR2, HJV, PIAS3,
ITGA10, PDZK1, TXNIP, POLR3C, CD160, ANKRD35, ANKRD34A, POLR3GL, LIX1L, GPHRA, AIDA, BROX, FAM177B, NBPF10, DISP1, OR2T29, TOP1P1, FMO4, FMO1, FMO6P, FMO2, LINC01142, FMO3, MIR1295B, MIR1295A,
GORAB, PRRX1, MROH9, ERO1B, MIR1537, GNG4, NID1, GPR137B, HEATR1, LGALS8-AS1, LYST, PRRC2C, MIR4671, B3GALNT2, TBCE, GGPS1, COA6, MIR4753, LINC01354, TARBP1, OR2T34, SLC35F3, HLX, MTARC1, C1orf115,
MARK1, MTARC2, WDR64, RGS7, ANKRD20A12P, RUMY4, PPIAL4G, SRGAP2B, CATSPERE, ARID4B, KMO, DDAH1, OR2T1, LOC339529, MIR4677, SDCCAG8, ACTN2, IRF2BP2, LINC00184, LGALS8, LINC01132, CYRIB, MIR5194, CHD1L, PDIA3P1,
PRKAB2, YY1AP1, MIR181A1HG, MTR, AKT3, ASAP1, ASAP1-IT1, ASAP1-IT2, RNF115, LINC00624, SMYD3, EDARADD, RYR2, FMO5, LOC728989, HYDIN2, ANGPT1, LOC388692, GSDMC, ADCY8, SF3B4, MTMR11, ZNF285, H2BC20P, H3C13,
FCGR1A, TUFT1, MIR554, EXT1, OR2T11, CGN, LINC00536, OTUD7B, CYP2A7, PFN1P2, LOC653513, CD48, GABPB2, CDC42SE1, SEMA6C, C1orf56, TIPE2, MLLT11, SELENBP1, LYSMD1, PSMB4, SETDB1, SCNM1, TNFAIP8L2-SCNM1, POGZ,
OR2T10, LINC00861, H2AC21, H2BC21, H2AC20, ANP32E, PLEKHO1, LRATD2, RBM34, PIP5K1A, PSMD4, RFX5, ZNF687, PI4KB, TMOD4, VPS72, MINDY1, PRUNE1, BNIPL, ANXA9, CERS2, SNORA14B, TOMM20, PRPF3, CIART,
CA14, C1orf54, APH1A, SV2A, BOLA1, VPS45, NOTCH2NLA, MRPS21, CTSK, SEC22B, RSPO1, RAB3C, DNALI1, GNL2, ECM1, FALEC, TARS2, RPRD2, CTSS, HORMAD1, TNFRSF13B, SMAD4, KIR2DS4, MIR1208, PCAT1,
SNIP1, MCL1, MIR4257, ADAMTSL4, GOLPH3L, ENSA, FAHD2B, HYDIN, LINC00977, GJA8, DAP3, MSTO2P, GPHRB, KIR3DL2, MIR1207, E2F7, MIR1206, GSTA2, ZDHHC17, CSRP2, CD84, SLAMF1, MED30, PARP8, ERVV-1,
MIR1205, GRAP, ERVV-2, CASC8, ODF4, NBPF11, ARNT, SLAMF7, POU5F1B, KIR3DL1, AXDND1, NBPF9, ACACB, PVT1, IFNL3, LOC574538, SLC6A12, RAB5IF, TGIF2, TGIF2-RAB5IF, SLA2, MYL9, NDRG3, MIR1204, FMN2,
GRAPL, ACTR3BP5, MIR4755, EIF2S2, ZNF341, LINC00999, CHMP4B, ROMO1, SPAG4, CPNE1, RBM12, AAR2, RALY, NFS1, LINC01106, FER1L4, NORAD, EPB41L1, SLAMF6, B4GALNT3, SCAND1, BBX, KIR2DL4, ERGIC3, RBM39,
MYC, CNBD2

Low copy number (495):
IZUMO4, MKNK2, BTBD2, CSNK1G2-AS1, MOB3A, ACTL7A, ACTL7B, FRRS1L, ABITRAM, MIR32, TMEM245, TXN, TXNDC8, CTNNAL1, IL1RAPL2, LOC202181, AP3D1, CSNK1G2, CT45A2, ELP1, PTPN3, LOC100507387, MIR4281, SNCB, HIGD2A,
NOP16, KIAA1191, ARL10, GPRIN1, RNF44, CDHR2, FYN, MIR586, DOT1L, CT45A3, RAB23, BAG2, BEND6, KIAA1586, ZNF451, LHX4, THOC3, CYB5B, NYAP2, CLTB, FAF2, CPLX2, SIMC1, EIF4E1B, RUNX2,
RBMS3, BCAS3, UIMC1, RALYL, LOC643201, HK3, TSPAN17, UNC5A, SLC11A2, COL21A1, GUSBP4, SERGEF, LGSN, BMP5, CCDC158, OR8K1, OR8U3, OR8H1, OR8U1, OR5M8, OR5M3, OR5T1, OR5M9, OR8J1, OR8K3,
CNTN4, DST, FXYD4, PTP4A1, SVEP1, C9orf152, PHF3, RPS6KA2, HNRNPF, EPB41L4B, MXI1, MIR548A2, OR8U8, HMGCLL1, SUPT3H, SLC25A51P1, PALM2AKAP2, KCNIP1, HRH2, OOEP, KHDC3L, DDX43, CGAS, MTO1, DPPA5,
KHDC1, CNTN4-AS2, KHDC1L, THADA, ATG5, MIR30A, MIR30C2, OGFRL1, SDHAF4, FAM135A, TEX29, MIR4282, NHSL1-AS1, CCDC28A, CITED2, POPDC3, LMBRD1, LIN28B-AS1, MTRES1, LINC00472, KCNQ5-AS1, DLC1, NDUFAF4, LOC100507462, REPS1,
ABRACL, POPDC1-AS1, PRDM1, LOC100130476, LIN28B, COL9A1, QRSL1, CRYBG1, PBOV1, MIR4643, SMAP1, HACE1, MMS22L, MANEA, HEY2, HDDC2, LOC643623, C6orf58, MTCL3, KIAA0408, RNF146, PERP, RSPO3, HEBP2, MIR3145,
ECT2L, HECA, TNFAIP3, RTN4IP1, SMPDL3A, FABP7, CLVS2, RASGEF1A, RNF217-AS1, BEND3, STX7, NMBR, MIR4465, HINT3, TRMT11, FHL5, UFL1, GJA10, TAAR5, TAAR3P, SLC18B1, RPS12, SNORA33, SNORD101, SNORD100,
LINC00326, CASP8AP2, TAAR8, TAAR6, ECHDC1, PM20D2, SRSF12, PNRC1, GABRR1, CENPW, TPBG, IBTK, LYRM2, MDN1, MIR3668, PEX3, ADAT2, FUCA2, HYMAI, SF3B5, RIPPLY2, GYG2, CYB5R4, ARFGEF3, GJA1,
MOCS2, LOC257396, TENT5A, TCF21, LINC01312, SEC63, VNN3P, VNN2, NBPF6, PRIM2, SERINC1, GPR63, VTA1, RNF217, LOC100132735, SIM1, MTFR2, BCLAF1, MIR3662, TAAR1, TAAR2, MIR4464, TBX18, TAAR9, RRAGD,
UBE2J1, POU3F2, LINC01277, PDSS2, TMEM244, LOC285740, PRSS35, LTV1, SLC35A1, RARS2, ARHGAP18, AKIRIN2, LINC01590, MRAP2, SPACA1, FAM153B, LOC645434, ZBTB24, CD164, SMPD2, MICAL1, PPIL6, RNGTT, NR2E1, OSTM1,
RWDD2A, PGM3, VNN1, HTR1E, CGA, GJB7, HSF2, PSD2, ADGRG6, FUT9, NHSL1, LINC01010, ALDH8A1, DLGAP1, SMLR1, SLC2A12, HMGA1P7, FBXL4, MAP3K7, POPDC1, CEP57L1, SESN1, PRDM13, CCNC, CNR1,
ZC2HC1B, SNAP91, CEP162, STX11, ORC3, CCDC162P, SLC35D3, IL22RA2, OLIG3, SNX3, LINC01013, LOC100422737, SMIM8, CCN2, CTAGE9, OR2A4, ENPP1, MCHR2-AS1, MCHR2, COQ3, LOC153910, PNISR, NT5E, TPD52L1, EPHA7,
THEMIS, ARG1, MYB, MIR3692, TSTD3P, AMD1, GTF3C6, RPF2, SLC60A2, PLAGL1, GPR6, RAB32, CFAP206, KATNBL1P6, ANKRD6, DOP1A, TRAF3IP2-AS1, TRAF3IP2, ANKRD36, DDO, SLC22A16, B3GAT2, NHEG1, MED23, COL19A1,
ME1, ARMC2, ENPP3, MYCT1, FBXO5, MTRF1L, VIP, BRD7P3, PDE7B, PLN, LOC100287632, TBPL1, UBE3D, AHI1-DT, LINC00222, EPM2A, VGLL2, NUS1, USP45, SAMD3, GSTM2P1, SLC16A10, MIR4466, FBXO30, FIG4,
DCPH1, RMND1, ZBTB2, AK9, REV3L, RFX6, CDC40, PHACTR2, IL20RA, TSG1, RAB20, ZNF292, SNX14, FAXC, C6orf163, AKAP7, HS3ST5, CLIC5, HIVEP2, LINGO4, CDK19, ASF1A, TMEM242, AHI1, RIIAD1,
OAZ3, CELF3, AKAP12, NOX3, THEM4, LOC100132111, THEM5, C2CD4D, CACNA1C, RSPH4A, TFB1M, CLDN20, TSPYL4, SERAC1, ADGB, RFPL4B, GTF2H5, GPRC6A, KPNA5, FAM162B, ZUP1, CCN6, TUBE1, FAM229B, PEX7,
COL10A1, NT5DC1, MAS1, IYD, AFG1L, RGS17, ULBP3, RAET1K, RAET1G, RAET1E, ULBP2, ULBP1, LRP11, KLHL32, MIR548B, MCM9, LOC285762, CALHM6, CALHM5, LOC100507557, MRPL9, LAMA4, NUP43, L3MBTL3, RWDD1,
SYNJ2-IT1, LOC100128176, FOXO3, LOC729603, RAET1L, PNLDC1, TCP1, MRPL18, SNORA20, SNORA29, TPI1P3, AIRN, LOC100129518, ACAT2, TBC1D32, CNKSR3, RAET1E-AS1, PPIL4, HBS1L, TSPYL1, CALHM4, TDRKH, FRK, GOPC, DCBLD1,
GRM1, AIG1, TIAM2, FAM184A, MARCKS, MROCKI, DYNLT1, HDAC2, STXBP5, LPAL2, ASCC3, EPB41L2, SNX9, BACH2, MIR3918, WTAP, KATNA1, ZC3H12D, SUMO4, GINM1, IFNGR1, PCMT1, METTL24, TRAPPC3L, SNX27,
SYTL3, CCDC170, IGF2R, PREP, SYNJ2, TMEM181, SLC22A3, SLC22A1, MAN1A1, OSTCP1, MAP3K5, SCAF8, TAB2, RORC, SHPRH, EZR, OPRM1, WASF1, SLC22A2, TAGAP

Gene list: CAOV4
disease: adenocarcinoma (ovary primary) (Cell Line Ontology, CLO_0002196)
